# fbxw7

Organism: Homo sapiens
Source: Harmonizome dataset GeneRIF Biological Term Annotations
Set type: biological term
Association: gene-biological term associations from literature-supported statements describing functions of genes
Measurement: association by literature curation

F-box and WD repeat domain containing 7, E3 ubiquitin protein ligase. This gene encodes a member of the F-box protein family which is characterized by an approximately 40 amino acid motif, the F-box. The F-box proteins constitute one of the four subunits of ubiquitin protein ligase complex called SCFs (SKP1-cullin-F-box), which function in phosphorylation-dependent ubiquitination. The F-box proteins are divided into 3 classes: Fbws containing WD-40 domains, Fbls containing leucine-rich repeats, and Fbxs containing either different protein-protein interaction modules or no recognizable motifs. The protein encoded by this gene was previously referred to as FBX30, and belongs to the Fbws class; in addition to an F-box, this protein contains 7 tandem WD40 repeats. This protein binds directly to cyclin E and probably targets cyclin E for ubiquitin-mediated degradation. Mutations in this gene are detected in ovarian and breast cancer cell lines, implicating the gene's potential role in the pathogenesis of human cancers. Multiple transcript variants encoding different isoforms have been found for this gene. [provided by RefSeq, Mar 2012] (NCBI Entrez Gene Database, 55294)

Genes (39):
MIR503 TAL1 TP53 GSTP1 FOXC1 IGF2 TGIF1 ATM PTEN PIK3CA MYB YAP1 NOTCH1 CEBPA BMI1 CDH3 BRAF MTOR PPP2R2B MIR223 MLH1 CDKN2A ABCB1 NLK FBXW7
BRCA1 CXCR4 CREB3L2 CCDC6 MYC CCNE1 TGFB1 SACK1D NR3C1 PLK2 CEBPD ESR1 MIR182 CREB3L1
